Arthrobacter sp. KUJ8602: curated Gene Ontology annotations
Source: UniProt-GOA
Evidence codes: EXP inferred from experiment

guanidinobutyrase activity (molecular function, GO:0047971)
- gbh (Guanidinobutyrase): enables, EXP PMID:12761196
